Organism: Homo sapiens
Source: CellMarker 2.0
Tissue: Blood
Condition: normal

Marker genes (3):
- IL7R (interleukin 7 receptor): reported as CD127; experiment (PMID 31537642)
- KLRB1 (killer cell lectin like receptor B1): reported as CD161; experiment (PMID 31537642)
- PTGDR2 (prostaglandin D2 receptor 2): reported as CRTH2; experiment (PMID 31537642)

Cell type: Innate lymphoid cell, Blood
Cell Ontology: CL:0001065
Papers: A CCL1/CCR8-dependent feed-forward mechanism drives ILC2 functions in type 2-mediated inflammation. The Journal of experimental medicine 2019 (PMID 31537642)
